Organism: Homo sapiens
Source: miEAA, miRPathDB GO Biological process mature

microRNAs (19):
hsa-miR-33b-5p, hsa-miR-181a-5p, hsa-miR-182-5p, hsa-miR-204-5p, hsa-miR-205-5p, hsa-miR-9-5p, hsa-miR-630, hsa-miR-153-3p, hsa-miR-34a-5p, hsa-miR-135a-5p, hsa-miR-29a-3p, hsa-miR-29c-3p, hsa-miR-138-5p, hsa-miR-203a-3p, hsa-miR-139-5p, hsa-miR-29b-3p, hsa-miR-34c-5p, hsa-miR-200b-3p, hsa-miR-200c-3p

microRNA set: negative regulation of anoikis
